Disease: Beukes hip dysplasia
Species: Homo sapiens
Database: Rat Genome Database disease ontology annotations
Description: An osteochondrodysplasia that is characterized by bilateral dysmorphism of the proximal femur resulting in severe progressive degenerative osteoarthritis of the hip joint in early adulthood that has material basis in heterozygous mutation in UFSP2 on chromosome 4q35.1.
Identifier: DOID:0111367
Synonyms: Beukes familial hip dysplasia; BFHD; BHD; Cilliers-Beighton syndrome; Hip Dysplasia, Beukes Type; premature degenerative osteoarthropathy of hip
Parent terms: is a autosomal dominant disease; is a osteochondrodysplasia; is a Congenital Hip Dislocation
Evidence codes: EXP inferred from experiment; IAGP association of genotype and phenotype

Genes annotated directly (1):
- UFSP2 (UFM1 specific peptidase 2): EXP from CTD; IAGP from ClinVar; IAGP from OMIM
